TAF3 (Saccharomyces cerevisiae): relations recorded in curated interaction databases

TAF3 interacts with ADA2 (IntAct) [PMID 16429126, 16554755]; CCR4 (BioGRID) [PMID 29158339]; EAF1 (IntAct) [PMID 16429126]; MED4 (IntAct) [PMID 16429126]; MED6 (IntAct) [PMID 16429126]; MRP1 (IntAct) [PMID 16429126]; NAF1 (IntAct) [PMID 14690591]; SGF29 (IntAct) [PMID 16429126, 16554755]; SSA2 (IntAct) [PMID 19536198]; TAF1 (IntAct/BioGRID) [PMID 10788514, 11158301, 11585915, 11805826, 12052880, 12138208 and 9 more]; TAF10 (IntAct/BioGRID) [PMID 10788514, 11238921, 11533254, 11940675, 12052880, 12093743 and 3 more]; TAF11 (IntAct/BioGRID) [PMID 10788514, 12052880, 12138208, 15060133, 16429126, 16554755]; TAF12 (IntAct/BioGRID) [PMID 10788514, 12052880, 12138208, 16429126, 16554755, 21734642]; TAF13 (IntAct/BioGRID) [PMID 10788514, 11805826, 12052880, 12138208, 15448131, 16429126 and 2 more]; TAF2 (IntAct/BioGRID) [PMID 10788514, 12052880, 12138208, 16429126]; TAF4 (IntAct/BioGRID) [PMID 10788514, 12052880, 12138208, 16429126, 16554755]; TAF5 (IntAct/BioGRID) [PMID 10788514, 11585915, 11805826, 12052880, 12138208, 16429126 and 2 more]; TAF6 (IntAct/BioGRID) [PMID 10788514, 12052880, 12138208, 16429126, 16554755, 21734642]; TAF7 (IntAct/BioGRID) [PMID 10788514, 12052880, 12138208, 12215531, 16429126, 16554755]; TAF8 (IntAct/BioGRID) [PMID 10788514, 12052880, 12138208, 16429126]; TAF9 (IntAct/BioGRID) [PMID 10788514, 12052880, 12138208, 16429126, 16554755, 21734642]; TRA1 (IntAct) [PMID 16429126]; YAP1 (IntAct) [PMID 16429126].
TAF3 is in a complex with TAF1 (IntAct) [PMID 12093743, 14681455]; TAF10 (IntAct) [PMID 12093743, 14681455]; TAF11 (IntAct) [PMID 12093743, 14681455]; TAF12 (IntAct) [PMID 12093743, 14681455]; TAF13 (IntAct) [PMID 12093743, 14681455]; TAF2 (IntAct) [PMID 12093743, 14681455]; TAF4 (IntAct) [PMID 12093743, 14681455]; TAF5 (IntAct) [PMID 12093743, 14681455]; TAF6 (IntAct) [PMID 12093743, 14681455]; TAF7 (IntAct) [PMID 12093743, 14681455]; TAF8 (IntAct) [PMID 12093743, 14681455]; TAF9 (IntAct) [PMID 12093743, 14681455].